OCI-AML2
Homo sapiens, Harmonizome dataset GDSC Cell Line Gene Expression Profiles

Human acute myeloid leukemia cell line; established from the peripheral blood of a 65-year-old man with acute myeloid leukemia. (BRENDA Tissue and Enzyme Source Ontology, BTO_0004619)

Set type: cell line
Association: gene-cell line associations by differential expression of gene across cell lines
Measurement: gene expression by microarray

High expression (268):
CLEC1B, KIF17, TOR1AIP1, SERPINI2, ORM1, FCGR1A, KCNE5, IL17RA, CNPY3, LST1, GRK2, SERPINB8, LYST, FUT4, STAR, BAZ1A, SPTLC2, NLRP3, IL10RB, PNRC1, SPI1, HK3, BIN2, MRPL33, UFC1,
TYROBP, CCL23, LY86, CCR2, KLRF1, PCBP1, CR1, MTARC1, MICAL1, MFSD1, MS4A3, APOBR, RNASE2, AGO4, IGSF6, TSNAX, EVI2B, CYBB, NAGA, TGM5, COL8A2, PTPN7, RNASE6, LILRA1, PECAM1,
AK2, CX3CR1, FRAT1, CCL5, LILRB4, PYGL, MS4A6A, NAA80, S100A12, PTDSS1, CD302, DRC8, MNDA, PARL, AZU1, HAL, CYTH4, ATP8B4, CXCR2, STXBP2, TRIM13, ARG1, CLEC5A, IRAK3, LAT2,
MUC8, CACNA2D3, NSMAF, ITGAX, PRG2, SAMHD1, SMYD3, LPAR4, CSF3R, HYAL3, SLC11A1, PTK2B, CD244, P2RX1, BPI, EAF2, RSRC1, SPHAR, CD93, DOCK10, PTPN6, LILRA2, CDC50A, AOAH, SRGAP2,
FIG4, TRPM2, GRPEL1, TRPM4, RNPEP, LILRB1, SIRPB1, PTPRE, SERPINB10, FRAT2, RBM34, MYO1F, CTSG, RNASE3, LMO2, NXF3, ACTR2, MMRN1, TREM2, KCNN2, PARP8, FXR1, THBS4, CD33, THAP1,
ITGAL, BST1, SNRPE, BNIP2, IGSF1, CA2, NUP214, RCOR3, FCER1G, LGALS9, CLTCL1, UPK3A, SLC28A3, FCAR, HLX, ARPC5, RASSF2, TAOK3, HADHA, PLAC8, GRB2, RAF1, SLC2A9, IRF8, PHF7,
CCR1, ADPGK, EIF3K, C3AR1, FLT3, GDI2, DOK2, SLC35A1, TNFRSF1B, KCNA3, SLC22A4, RPL10A, UBE2W, GFI1, CLEC11A, FEZ1, PHF10, LBR, CAT, AGT, TREM1, TLR2, GPR132, APOC2, PTPRC,
SREK1IP1, ASGR2, FOXP1, FGL2, ZSCAN5A, ELANE, IL6R, SEMG1, FRY, ITGB2, VAMP8, TFEC, AHCTF1, IL3RA, RAB4A, DISC1, ERLIN1, PRTN3, EIF4EBP2, SERBP1, PDE6H, LAIR1, SNX3, DAZAP2, KBTBD11,
SLC75A1, PIGB, CDRT4, PRKCD, FGR, IMPDH2, INTS7, FCGR2A, RETN, SGK3, PCYOX1L, TEC, CD180, CD4, ITPR1, LPL, HSD17B11, P2RY2, CLSTN2, WDR12, RASSF1, DUT, KCNK10, CEBPA, UCHL5,
MLC1, TRPC2, CDC40, PFN1, ADGRA2, EVI2A, WDR37, CRYBB1, APEX1, MEF2C, CSF1R, CD69, E2F8, CCDC22, RNH1, TARBP1, SEC63, ADA2, RPL36AL, CASP8AP2, PBX3, MAPK14, ACVRL1, PYCARD, PCLAF,
ATG7, ALOX5AP, GMFG, NCF4, OSTF1, SIGLEC6, TMPO, CD37, AFF1, CFD, COQ8A, RGS19, MEFV, CAMK1, ZNF672, SEMA4A, TNF, SSR1

Low expression (317):
MSL2 PEX10 BEX3 FBXO21 KRT6B GATC CLMN ABTB2 ABLIM1 RUFY3 CFTR RNFT2 PODXL2 WDR25 ID3 MASP1 IGF1 TCEAL4 FURIN ENAH TSLIG3A MATN2 YKT6 CAVIN1 PRRG1
GPHN TUFT1 CDK11B LAMB2 WFS1 FLRT2 LECT2 NEK11 HRH3 HIBADH LRP6 HEY1 SYN2 ZFHX4 TRAF5 CBY1 MFGE8 ASAP3 NGRN JAG2 PLEKHA5 KMT2D VPS45 TNFAIP1 DNAJB2
SNTB2 DENND4C SV2C ADGRA3 SEPTIN10 GRAMD1C PEX1 DCTN2 EXD2 PCGF2 FXYD3 PFKM ADGRV1 MPZL1 SFRP4 AKTIP FBXL18 MAP3K13 SPRY1 GARRE1 HIVEP1 EXT1 HOXC10 PYHIN1 ECI2
ITSN1 CTNNBIP1 DNAJC11 TMCC1 NCOA1 ULBP2 PLPP2 GIPC1 LMCD1 CARTPT SMAD1 CLDN11 RFPL2 FERMT2 DPF3 MRPL49 STON1 DMPK HLA-DQB2 SCRN1 SRD5A1 CHMP1A MMP15 POLR2C BUD23
HBA2 P2RY14 SOS1 ZNF141 IGF2BP3 ACP6 CDH11 BACE2 MUC4 TMEM134 B3GNT4 CCDC86 TNIK KHDRBS3 CAMKV PARG MATN3 RABGAP1 CLEC4M NRSN2 MLF2 CPVL NPAS3 CCN2 CD59
HIBCH OPTN HES1 DZIP3 FGF1 LAMB1 CYP26B1 CTTN KCNJ8 BMPR2 SLC30A4 TEAD1 MAPK11 GFPT1 ZFP36L1 YAP1 LHX6 ATP9A PPIC LRRC47 TBC1D4 TNMD VAMP3 SLC6A16 METRN
DMWD GIGYF2 ADGRG1 FBXL8 PSMB6 DHX57 EIF2AK2 CHFR CAP2 PPME1 CEBPZ TUBG2 FBXW11 PRRX1 GPX2 TSPAN15 LINC00312 TSC22D2 TJP1 PTK7 NAV2 HIVEP2 DNAJC6 NAGK CRMP1
NBR2 TLE2 COL1A2 KRT18 GLB1L NBEA TMEM40 ACOT7 NR2F2 CYP27A1 CLIP1 CNGB1 CEP104 KCNK3 ERI3 IFNA13 RYR3 IL15RA TUBA4B NCKAP1 ARHGEF16 ADAM12 GOT1 LCMT1 MYH10
RERE ID1 WWTR1 BAD HACL2 IMPG2 PAEP EVC PLAC1 TUBD1 SDC1 HSD17B10 MICAL3 LRRC42 TDRKH SOWAHC PDE3A TWIST1 CNGB3 NHLH2 NOX4 OSR2 HIP1R ACTN2 CRTC3
AKR1D1 LRRC8E SYNE2 PERP PARD3 NECTIN3 LTBP3 CHAC1 FNBP1L AP1M2 CRYZ LMAN2L PLOD2 ZNF280B MED27 FRK CHST1 DOCK9 SLC25A17 CALM2 FAM50B KIF1B PICK1 WRAP73 IGFBP2
GDPD3 PPT2 MBNL2 ZBTB20 TRIM37 PXN IGFBP1 OR2W1 EDNRA AFAP1 NKAIN1 CDCP1 CDC42BPA PHKA1 AGK BCAS3 MAP1B ZNF214 GNG12 CELF1 FABP6 DDR1 GEMIN6 BLCAP FOXO1
SOX9 RIMS1 KCND1 PTPRM EDDM3A CXCL5 PREPL GCH1 SLC35G2 TLR3 YES1 NR4A3 PDK4 CAMK2D GJC1 PTK2 KIF13A ART4 SPATS2L HBQ1 ARHGAP5 PARVA UCP1 PAK4 PLCL1
COL11A2 CILP HSPA2 FHL2 PIP4K2C KIRREL1 CDKN1C LIME1 CDC42BPB KCTD14 ICE1 GDF9 SH2D3A GOLGA4 MAGEA5P CRK VAPB
